# pharyngoconjunctival fever

Organism: Homo sapiens
Source: Alliance of Genome Resources disease annotations
Evidence codes: IEP expression pattern

A viral infectious disease that results in infection located in pharynx or located in conjunctiva, has material basis in Human adenovirus 3 or 7, serotypes of Mastadenovirus blackbeardi, which are transmitted by droplet spread of respiratory secretions or transmitted by fomites. The infection has symptom fever, has symptom lymphadenopathy of the neck, and has symptom headache.

Associated genes (1):
- CRP (C-reactive protein): marker, IEP PMID:17876605

Identifier: DOID:13801
Synonyms: adenoviral pharyngoconjunctivitis; human adenovirus infection; pharyngo conjunctival fever
Parent terms: is a conjunctival disease; is a Adenoviridae Infections
